protein-dna complex
Homo sapiens, Harmonizome dataset COMPARTMENTS Curated Protein Localization Evidence Scores

A macromolecular complex containing both protein and DNA molecules. (Gene Ontology, GO_0032993)

Set type: cellular component
Association: protein-cellular component associations by integrating evidence from manual literature curation
Measurement: association by literature curation

Genes (144):
- H2BC11 (H2B clustered histone 11)
- H2BC21 (H2B clustered histone 21)
- H1-9P (H1.9 linker histone, pseudogene)
- H4C16 (H4 histone 16)
- H2AB1 (H2A.B variant histone 1)
- POLE3 (DNA polymerase epsilon 3, accessory subunit)
- H2BC6 (H2B clustered histone 6)
- H2BC7 (H2B clustered histone 7)
- H2BC8 (H2B clustered histone 8)
- TNP1 (transition protein 1)
- H4C13 (H4 clustered histone 13)
- RPA1 (replication protein A1)
- RPA3 (replication protein A3)
- RPA2 (replication protein A2)
- H4C15 (H4 clustered histone 15)
- H4C14 (H4 clustered histone 14)
- H2AB2 (H2A.B variant histone 2)
- POLA1 (DNA polymerase alpha 1, catalytic subunit)
- HMGA2 (high mobility group AT-hook 2)
- POLE2 (DNA polymerase epsilon 2, accessory subunit)
- POLE4 (DNA polymerase epsilon 4, accessory subunit)
- MACROH2A1 (macroH2A.1 histone)
- POLE (DNA polymerase epsilon, catalytic subunit)
- H2BC3 (H2B clustered histone 3)
- H4C8 (H4 clustered histone 8)
- H4C9 (H4 clustered histone 9)
- H2BC15 (H2B clustered histone 15)
- H4C12 (H4 clustered histone 12)
- POLD3 (DNA polymerase delta 3, accessory subunit)
- H2BC17 (H2B clustered histone 17)
- H2BC9 (H2B clustered histone 9)
- H2BC10 (H2B clustered histone 10)
- KAT6B (lysine acetyltransferase 6B)
- H2AB3 (H2A.B variant histone 3)
- MPHOSPH8 (M-phase phosphoprotein 8)
- RPA4 (replication protein A4)
- H2BC14 (H2B clustered histone 14)
- CHRAC1 (chromatin accessibility complex subunit 1)
- H4C11 (H4 clustered histone 11)
- H2BC4 (H2B clustered histone 4)
- H4C4 (H4 clustered histone 4)
- H4C5 (H4 clustered histone 5)
- H4C6 (H4 clustered histone 6)
- H2BC13 (H2B clustered histone 13)
- H4C1 (H4 clustered histone 1)
- H4C2 (H4 clustered histone 2)
- H4C3 (H4 clustered histone 3)
- PURB (purine rich element binding protein B)
- H2AC25 (H2A clustered histone 25)
- POT1 (protection of telomeres 1)
- CTNNB1 (catenin beta 1)
- H2BC1 (H2B clustered histone 1)
- TERF2 (telomeric repeat binding factor 2)
- PAX2 (paired box 2)
- TCF7L2 (transcription factor 7 like 2)
- JUP (junction plakoglobin)
- TINF2 (TERF1 interacting nuclear factor 2)
- H3-3B (H3.3 histone B)
- H3-3A (H3.3 histone A)
- PURA (purine rich element binding protein A)
- LEF1 (lymphoid enhancer binding factor 1)
- HHEX (hematopoietically expressed homeobox)
- HOXA11 (homeobox A11)
- CTC1 (CST telomere replication complex component 1)
- MYOG (myogenin)
- MCM3 (minichromosome maintenance complex component 3)
- ACD (ACD shelterin complex subunit and telomerase recruitment factor)
- TERF1 (telomeric repeat binding factor 1)
- TERF2IP (TERF2 interacting protein)
- XRCC5 (X-ray repair cross complementing 5)
- XRCC6 (X-ray repair cross complementing 6)
- NEXMIF (neurite extension and migration factor)
- CENPA (centromere protein A)
- TERT (telomerase reverse transcriptase)
- H2AC21 (H2A clustered histone 21)
- H2AC20 (H2A clustered histone 20)
- POLA2 (DNA polymerase alpha 2, accessory subunit)
- POLD1 (DNA polymerase delta 1, catalytic subunit)
- H2AC11 (H2A clustered histone 11)
- H2AC17 (H2A clustered histone 17)
- H2AC1 (H2A clustered histone 1)
- H2BW1 (H2B.W histone 1)
- H2AC6 (H2A clustered histone 6)
- H2AC7 (H2A clustered histone 7)
- H2AC4 (H2A clustered histone 4)
- H2AC14 (H2A clustered histone 14)
- H2AC15 (H2A clustered histone 15)
- H2BW2 (H2B.W histone 2)
- H2AC18 (H2A clustered histone 18)
- H2AC12 (H2A clustered histone 12)
- H2AC19 (H2A clustered histone 19)
- H2AC13 (H2A clustered histone 13)
- H2AC16 (H2A clustered histone 16)
- H2AC8 (H2A clustered histone 8)
- H3C15 (H3 clustered histone 15)
- MACROH2A2 (macroH2A.2 histone)
- H3C7 (H3 clustered histone 7)
- H3C1 (H3 clustered histone 1)
- H3C3 (H3 clustered histone 3)
- H3C2 (H3 clustered histone 2)
- H2AJ (H2A.J histone)
- H2AZ1 (H2A.Z variant histone 1)
- H2AX (H2A.X variant histone)
- H2AZ2 (H2A.Z variant histone 2)
- H4C7 (H4 clustered histone 7)
- H3-5 (H3.5 histone)
- PRM2 (protamine 2)
- PRM3 (protamine 3)
- PRM1 (protamine 1)
- TNP2 (transition protein 2)
- H2BC26 (H2B clustered histone 26)
- H3C8 (H3 clustered histone 8)
- H3C4 (H3 clustered histone 4)
- H3C6 (H3 clustered histone 6)
- H3C14 (H3 clustered histone 14)
- H3C13 (H3 clustered histone 13)
- H2BC12 (H2B clustered histone 12)
- H3C10 (H3 clustered histone 10)
- H2BC5 (H2B clustered histone 5)
- H2BC18 (H2B clustered histone 18)
- H3-4 (H3.4 histone, cluster member)
- H3C12 (H3 clustered histone 12)
- H3C11 (H3 clustered histone 11)
- POLD2 (DNA polymerase delta 2, accessory subunit)
- H1-1 (H1.1 linker histone, cluster member)
- H1-4 (H1.4 linker histone, cluster member)
- HP1BP3 (heterochromatin protein 1 binding protein 3)
- MED1 (mediator complex subunit 1)
- H1-6 (H1.6 linker histone, cluster member)
- SHPRH (SNF2 histone linker PHD RING helicase)
- ASXL2 (ASXL transcriptional regulator 2)
- KAT6A (lysine acetyltransferase 6A)
- H1-5 (H1.5 linker histone, cluster member)
- H1-2 (H1.2 linker histone, cluster member)
- H1-8 (H1.8 linker histone)
- TCF3 (transcription factor 3)
- SP1 (Sp1 transcription factor)
- STN1 (STN1 subunit of CST complex)
- KCNIP3 (potassium voltage-gated channel interacting protein 3)
- SOX12 (SRY-box transcription factor 12)
- IRF4 (interferon regulatory factor 4)
- H1-0 (H1.0 linker histone)
- H1-10 (H1.10 linker histone)
- H1-3 (H1.3 linker histone, cluster member)
